Transcription factor: ADNP (activity dependent neuroprotector homeobox)
Species: Homo sapiens
Database: TransmiR v3, ChIP-seq

Level 1: binding at a predicted promoter (55):
hsa-let-7a-1 hsa-let-7d hsa-let-7f-1 hsa-mir-106b hsa-mir-12136 hsa-mir-1227 hsa-mir-1290 hsa-mir-130b hsa-mir-1825 hsa-mir-1976 hsa-mir-25 hsa-mir-301b hsa-mir-33a hsa-mir-33b hsa-mir-3605 hsa-mir-3928 hsa-mir-4252 hsa-mir-4254 hsa-mir-4492 hsa-mir-4521 hsa-mir-4530 hsa-mir-4638 hsa-mir-4669 hsa-mir-4695 hsa-mir-4721
hsa-mir-4736 hsa-mir-4756 hsa-mir-4802 hsa-mir-484 hsa-mir-4999 hsa-mir-5088 hsa-mir-5194 hsa-mir-548o hsa-mir-548s hsa-mir-5695 hsa-mir-5706 hsa-mir-6132 hsa-mir-632 hsa-mir-641 hsa-mir-6504 hsa-mir-6506 hsa-mir-6729 hsa-mir-6753 hsa-mir-6777 hsa-mir-6779 hsa-mir-6789 hsa-mir-6842 hsa-mir-6854 hsa-mir-6859-1 hsa-mir-6859-2
hsa-mir-6859-3 hsa-mir-7106 hsa-mir-7854 hsa-mir-922 hsa-mir-93

Level 2: binding at a promoter supported by high-throughput data (19):
hsa-mir-6862-2, hsa-mir-103a-1, hsa-mir-4744, hsa-mir-6816, hsa-mir-4685, hsa-mir-3662, hsa-mir-4485, hsa-mir-6766, hsa-mir-3945, hsa-mir-1303, hsa-mir-6084, hsa-mir-6862-1, hsa-mir-548aw, hsa-mir-4658, hsa-mir-4646, hsa-mir-3960, hsa-mir-2861, hsa-mir-8077, hsa-mir-6878
